Organism: Danio rerio
Source: Gene Ontology annotations
Aspect: biological process
Evidence codes: ISS sequence or structural similarity

Genes annotated directly (1):
- apoeb (apolipoprotein Eb): involved in, ISS

GO term: high-density lipoprotein particle assembly
The non-covalent aggregation and arrangement of proteins and lipids to form a high-density lipoprotein particle.
Identifier: GO:0034380
Synonyms: HDL assembly
Parent terms: is a plasma lipoprotein particle assembly
